# EIF2AK2

Organism: Homo sapiens
Source: Enrichr library KEA 2015
Set type: substrates of a kinase
Resource: http://amp.pharm.mssm.edu/Enrichr

Genes (11):
ADRB2, CDK1, EIF2A, EIF2AK2, EIF2S1, ILF3, IRS1, MAPT, NFKBIA, PPP2R5A, TP53
